# response to histamine

Organism: Gallus gallus
Source: Gene Ontology annotations
Aspect: biological process
Evidence codes: IEA electronic annotation

Any process that results in a change in state or activity of a cell or an organism (in terms of movement, secretion, enzyme production, gene expression, etc.) as a result of a histamine stimulus. Histamine, the biogenic amine 2-(1H-imidazol-4-yl)ethanamine, is involved in local immune responses as well as regulating physiological function in the gut and acting as a neurotransmitter.

Genes annotated directly (2):
- DRD2 (dopamine receptor D2): involved in, IEA
- DRD4 (dopamine receptor D4): involved in, IEA

Further genes annotated to more specific terms (3):
GABRB3, GABRG2, HRH1

Identifier: GO:0034776
Synonyms: response to histamine stimulus
Parent terms: is a response to nitrogen compound
Child terms with annotated genes: cellular response to histamine (3)
